WASF1
Homo sapiens, Enrichr library BioPlex 2017

Set type: proteins that physically interact with the named protein or belong to its complex
Resource: http://bioplex.hms.harvard.edu/

Genes (11):
NHSL2, ATP6V1C2, CGB2, AMZ1, ZNF511, ABI2, UBXN11, NCK2, CBLC, WASHC3, TIMM50
